# ZNF783 (zinc finger protein 783)

Organism: Homo sapiens
Source: ChEA3, GTEx co-expression library
Content: the 300 genes whose expression follows the factor's most closely across GTEx samples

Co-expressed genes (300):
RBM5, PRPF3, DDX39B, MAML1, ZNF767P, SF1, LENG8, PI4KB, TAF1C, METTL3, SRRM1, SRRM2, CCNL2, STX16, YJU2B, PAXBP1, FAM193B, GIGYF1, RBM39, ACIN1, MDM4, KHDC4, OGT, CEP95, FNBP4,
DIDO1, CDAN1, NKTR, DPH7, UNK, ZNF333, SFSWAP, XRCC3, SF3B1, WDR33, UHRF2, CREBZF, DDX17, ZBED5, ARGLU1, SRSF11, CPSF6, ZNF500, TTLL3, CLK2, PSMA3-AS1, ZNF263, KHNYN, RXRB, RBM25,
ZNF335, TRMT1, PRP4K, WDR27, ANKRD10, AFG3L1P, INTS11, DMTF1, TOP3B, ZNF496, CTC1, MRNIP, PNN, ZNF266, NUMA1, HAUS5, PNISR, RBM6, DDX27, ATP13A1, CDK13, ZNF841, CLASRP, AGAP6, POGZ,
SNRNP70, GHITM, ZNF384, MUTYH, TUBGCP6, ZNF514, PPWD1, GFOD3P, TIA1, RHOT2, PAN3, RPL32P3, MAN2C1, GGA3, ASXL1, TRIM52, EXOSC10, ZNF83, U2SURP, CDK9, LEMD2, TRMT10B, LTO1, ANAPC2, SZT2,
MAU2, ZNF354B, ZRANB2, RBM33, EZH1, FHIP2B, ZNF512, RBM19, EP400, MED12, SH3BP5-AS1, ATP6V1D, NUP85, TMEM259, EDC4, IKBKB, MTA1, GON4L, ZNF202, NSUN5P1, LINC01089, MYO15B, HNRNPH1, MUS81, LZTR1,
RAD51-AS1, AHSA2P, TTC14, CCNT2, ZNF662, ERCC3, EML3, KAT2A, DDX51, ZNF7, ZNF300, DDX56, XAB2, PCGF3, ALG13, SLC75A1, TAS2R5, LENG8-AS1, HIGD1A, ZNF559, NPHP3, AKAP17A, SRSF5, ING5, SECISBP2,
PDZD11, ABCD4, RRP7BP, GABPB2, TELO2, TMEM147-AS1, UNKL, SIN3B, SMARCD1, DHX38, IRF3, EXD3, LRCH3, ZNF558, MED23, EPC1, DIP2A, SETDB1, SFPQ, PHF2, ANAPC4, ILF3, BAZ2A, ANKZF1, CCDC66,
KANSL3, NPIPB5, ZNF740, SRSF4, PCED1A, OFD1, THOC1, INPP5E, HNRNPDL, SDHC, ARMCX4, POLDIP3, SETD5, ZNF37BP, PIDD1, CREBBP, FAAP100, WBP1, DVL2, PMS2P3, IDUA, CACTIN, INTS3, WDR73, SENP7,
GATAD1, ZCCHC8, POFUT2, EMC7, SENP6, KLF3-AS1, HNRNPH3, HDAC7, SRCAP, METTL17, SRSF1, ZNF862, ZNF577, LY6G5B, POLG2, NDUFB6, ARV1, MCM3AP, ZNF316, MTERF4, KCNQ1OT1, SEMA4C, ZKSCAN8, NXF1, NFATC4,
HNRNPA3, CPSF7, CRTC2, TTC28-AS1, ACBD5, PPP2CA, RAB5A, DIO3OS, APBB3, E4F1, ATP5MK, SDHAP1, ABCC10, LUC7L, SUMO1, ZNF182, TAF13, TRIM65, FUNDC1, E2F5, DENND6A, ZSCAN9, NEDD8, ACOT13, CLK1,
ZNF337, TCERG1, PRPF39, ENGASE, KMT2D, GTF3C5, ZNF133, EOLA2-DT, ANKRD49, SH2B1, ZC3H11A, RBM10, PTPN23, NFATC2IP, CNOT3, UCKL1, PLCG1, POMP, BICRA, ATP5MF, ZNF207, FUBP1, TIAL1, TTC1, RBMX,
SLIRP, CCDC57, ZNF251, UBL5, RAB2A, SEC31B, MED28, ZNF343, ZFC3H1, NDST2, KRI1, LRIG2, ATAD3B, CXXC1, MCM3AP-AS1, TTC17, SUN1, SAFB2, CRAMP1, FUS, ZBTB26, ATPAF1, ETFB, ZNF736, PIGG
